# Self-reported gout 20002 1466

Organism: Homo sapiens
Source: Enrichr library UK Biobank GWAS v1
Set type: genes mapped to variants associated with a trait
Resource: https://www.ukbiobank.ac.uk/tag/gwas/

Genes (27):
IDH2 NRG4 SPARCL1 CLNK ZKSCAN4 MLXIPL ARID1A SLC38A6 ADH1B PRSS16 DPM3 PNPLA3 GBP3 SLC16A9 DMD SFMBT1 SLC22A12 RFT1 SLC2A9 CD160 NAP1L6P MLXIP OVOL1 ABCG2 TMEM171
SLC17A1 INHBC
